Organism: Homo sapiens
Source: DisGeNET, all sources
Class: Neoplastic Process

Score 0.3 or more (5):
- CBL (Cbl proto-oncogene)
- NRAS (NRAS proto-oncogene, GTPase)
- PTPN11 (protein tyrosine phosphatase non-receptor type 11)
- ARHGAP26 (Rho GTPase activating protein 26)
- SETBP1 (SET binding protein 1)

Score below 0.1, mostly text-mined (31):
CDKN1A A2M ALK AIRE RUNX1 RUNX1T1 CDKN3 CCR7 CSF3 CSF3R E2F1 MECOM F3 IRF8 IL6 MAGEA1 MCL1 MEF2C KMT2A NGFR OTC PDGFB SCN4A SRF TNF
TP53 MLLT10 LGSN SLC12A9 MAGED4B MAGED4

Disease: Myelomonocytic leukemia
UMLS: C0027019
